# Beckwith-Wiedemann Syndrome

Organism: Homo sapiens
Source: DisGeNET, curated associations
Class: Disease or Syndrome

Associated genes (7):
- CDKN1C (cyclin dependent kinase inhibitor 1C): score 0.80; CTD, GENOMICS_ENGLAND, UNIPROT; 6 papers
- IGF2 (insulin like growth factor 2): score 0.60; CTD, GENOMICS_ENGLAND; 4 papers
- KCNQ1OT1 (KCNQ1 opposite strand/antisense transcript 1): score 0.60; CTD, GENOMICS_ENGLAND; 1 papers
- H19 (H19 imprinted maternally expressed transcript): score 0.60; CTD, GENOMICS_ENGLAND; 0 papers
- KCNQ1 (potassium voltage-gated channel subfamily Q member 1): score 0.50; CTD; 0 papers
- NSD1 (nuclear receptor binding SET domain protein 1): score 0.43; GENOMICS_ENGLAND; 2 papers
- H19-ICR: score 0.40; CTD; 0 papers

UMLS: C0004903
